peptidyl-methionine modification
Homo sapiens, miEAA, miRPathDB GO Biological process mature

microRNAs (1):
hsa-miR-6510-3p
